Gene set: PMC9336464-Table 4.docx-0-ABL1 ABL1
Species: Homo sapiens
Database: Enrichr library Rummagene kinases
Study: PMC9336464
Set type: gene sets mined from supplementary tables of open-access papers
Resource: https://rummagene.com/

Genes (59):
- ABL2 (ABL proto-oncogene 2, non-receptor tyrosine kinase)
- ACVR1 (activin A receptor type 1)
- ACVR1B (activin A receptor type 1B)
- AKT1 (AKT serine/threonine kinase 1)
- AKT2 (AKT serine/threonine kinase 2)
- AKT3 (AKT serine/threonine kinase 3)
- ALK (ALK receptor tyrosine kinase)
- ALOX12B (arachidonate 12-lipoxygenase, 12R type)
- ANKRD11 (ankyrin repeat domain 11)
- ANKRD26 (ankyrin repeat domain 26)
- APC (APC regulator of Wnt signaling pathway)
- AR (androgen receptor)
- ARAF (A-Raf proto-oncogene, serine/threonine kinase)
- ARFRP1 (ARF related protein 1)
- ARID1A (AT-rich interaction domain 1A)
- ARID1B (AT-rich interaction domain 1B)
- ARID2 (AT-rich interaction domain 2)
- ARID5B (AT-rich interaction domain 5B)
- ASXL1 (ASXL transcriptional regulator 1)
- ASXL2 (ASXL transcriptional regulator 2)
- ATM (ATM serine/threonine kinase)
- ATR (ATR checkpoint kinase)
- ATRX (ATRX chromatin remodeler)
- AURKA (aurora kinase A)
- AURKB (aurora kinase B)
- AXIN1 (axin 1)
- AXIN2 (axin 2)
- AXL (AXL receptor tyrosine kinase)
- B2M (beta-2-microglobulin)
- BAP1 (BRCA1 associated deubiquitinase 1)
- BARD1 (BRCA1 associated RING domain 1)
- BBC3 (BCL2 binding component 3)
- BCL10 (BCL10 immune signaling adaptor)
- BCL2 (BCL2 apoptosis regulator)
- BCL2L1 (BCL2 like 1)
- BCL2L11 (BCL2 like 11)
- BCL2L2 (BCL2 like 2)
- BCL6 (BCL6 transcription repressor)
- BCOR (BCL6 corepressor)
- BCORL1 (BCL6 corepressor like 1)
- BCR (BCR activator of RhoGEF and GTPase)
- BIRC3 (baculoviral IAP repeat containing 3)
- BLM (BLM RecQ like helicase)
- BMPR1A (bone morphogenetic protein receptor type 1A)
- BRAF (B-Raf proto-oncogene, serine/threonine kinase)
- BRCA1 (BRCA1 DNA repair associated)
- BRCA2 (BRCA2 DNA repair associated)
- BRD4 (bromodomain containing 4)
- BRIP1 (BRCA1 interacting DNA helicase 1)
- BTG1 (BTG anti-proliferation factor 1)
- BTK (Bruton tyrosine kinase)
- CALR (calreticulin)
- CARD11 (caspase recruitment domain family member 11)
- CASP8 (caspase 8)
- CBFB (core-binding factor subunit beta)
- CBL (Cbl proto-oncogene)
- CCND1 (cyclin D1)
- CCND2 (cyclin D2)
- EMSY (EMSY transcriptional repressor, BRCA2 interacting)
